GO0042312 regulation of vasodilation
Mus musculus, miEAA, miRWalk GO mature

microRNAs (3):
- mmu-miR-425-5p
- mmu-miR-541-5p
- mmu-miR-340-5p
